Gene set: Mitochondrial carrier protein
Species: Homo sapiens
Database: Harmonizome dataset InterPro Predicted Protein Domain Annotations
Link: https://www.ebi.ac.uk/interpro/entry/IPR002067
Set type: protein domain
Association: protein-protein domain associations by sequence similarity to domain signatures
Measurement: association by computational motif search

Genes (26):
- SLC25A1 (solute carrier family 25 member 1)
- SLC25A12 (solute carrier family 25 member 12)
- SLC25A13 (solute carrier family 25 member 13)
- SLC25A16 (solute carrier family 25 member 16)
- SLC25A17 (solute carrier family 25 member 17)
- SLC25A18 (solute carrier family 25 member 18)
- SLC25A19 (solute carrier family 25 member 19)
- SLC25A21 (solute carrier family 25 member 21)
- SLC25A22 (solute carrier family 25 member 22)
- SLC25A23 (solute carrier family 25 member 23)
- SLC25A24 (solute carrier family 25 member 24)
- SLC25A25 (solute carrier family 25 member 25)
- SLC25A29 (solute carrier family 25 member 29)
- SLC25A31 (solute carrier family 25 member 31)
- SLC25A36 (solute carrier family 25 member 36)
- SLC25A4 (solute carrier family 25 member 4)
- SLC25A40 (solute carrier family 25 member 40)
- SLC25A41 (solute carrier family 25 member 41)
- SLC25A42 (solute carrier family 25 member 42)
- SLC25A43 (solute carrier family 25 member 43)
- SLC25A44 (solute carrier family 25 member 44)
- SLC25A45 (solute carrier family 25 member 45)
- SLC25A47 (solute carrier family 25 member 47)
- SLC25A48 (solute carrier family 25 member 48)
- SLC25A5 (solute carrier family 25 member 5)
- SLC25A6 (solute carrier family 25 member 6)
